Compound: FLUORANTHEN-3-YLAMINE
Species: Homo sapiens
Database: DGIdb

Targets (8):
- APOBEC3F (apolipoprotein B mRNA editing enzyme catalytic subunit 3F): DTC
- APOBEC3G (apolipoprotein B mRNA editing enzyme catalytic subunit 3G): DTC
- GMNN (geminin DNA replication inhibitor): DTC
- PLK1 (polo like kinase 1): DTC
- RACGAP1 (Rac GTPase activating protein 1): DTC
- TARDBP (TAR DNA binding protein): DTC
- TSG101 (tumor susceptibility 101): DTC
- USP1 (ubiquitin specific peptidase 1): DTC
